# PMC8346236-NIHMS1724355-supplement-6.xlsx-mAEC Down genes-Tead peaks-Unnamed 2

Organism: Homo sapiens
Source: Enrichr library Rummagene signatures
Set type: gene sets mined from supplementary tables of open-access papers
Resource: https://rummagene.com/

Labelled down (21):
LGALS9B, IDH2, LGALS9, GRB14, ACER2, ANKRD1, RNF144B, HSPG2, IL1R1, CCN1, RHOD, MACC1, SLC25A30, LGALS9C, MSRB3, GPX3, WWTR1, GAS6, HSPB1, CARD10, SKA2

Study: PMC8346236
